Cell type: Mast cell, Fetal liver
Species: Homo sapiens
Database: CellMarker 2.0
Cell Ontology: CL:0000097
Papers: Comparative analysis of cell lineage differentiation during hepatogenesis in humans and mice at the single-cell transcriptome level. Cell research 2020 (PMID 32690901) | Efficient and precise single-cell reference atlas mapping with Symphony. Nature communications 2021 (PMID 34620862)
Tissue: Fetal liver
Condition: normal

Marker genes (2):
- HDC (histidine decarboxylase): experiment (PMID 32690901)
- KIT (KIT proto-oncogene, receptor tyrosine kinase): experiment (PMID 34620862)
